# Scleritis

Organism: Homo sapiens
Source: DisGeNET, all sources
Class: Disease or Syndrome

Score 0.1 to 0.3 (1):
- MBTPS2 (membrane bound transcription factor peptidase, site 2)

Score below 0.1, mostly text-mined (11):
CTLA4 ACE IL2 INSRR STAT1 TNF KNTC1 PTPN22 IL17D MYDGF IL27

UMLS: C0036416
